Chikungunya virus strain Nagpur: curated Gene Ontology annotations
Source: UniProt-GOA
Evidence codes: ISS sequence or structural similarity

host cell Golgi apparatus (cellular component, GO:0044177)
- Q5WQY5 (Structural polyprotein): located in, ISS

host cell cytoplasm (cellular component, GO:0030430)
- Q5WQY5: located in, ISS

host cell endoplasmic reticulum (cellular component, GO:0044165)
- Q5WQY5: located in, ISS

host cell nucleus (cellular component, GO:0042025)
- Q5WQY5: located in, ISS

host cell plasma membrane (cellular component, GO:0020002)
- Q5WQY5: located in, ISS

virion membrane (cellular component, GO:0055036)
- Q5WQY5: located in, ISS

symbiont-mediated suppression of host toll-like receptor signaling pathway (biological process, GO:0039722)
- Q5WQY5: involved in, ISS
